Organism: Rattus norvegicus
Source: Rat Genome Database disease ontology annotations
Evidence codes: IAGP association of genotype and phenotype; IDA direct assay; IEP expression pattern; ISO sequence orthology

Genes annotated directly (193):
- Abcc6: ISO from ClinVar PMID:10811882
- Abcc8: ISO from ClinVar PMID:25741868
- Abcd2: treatment, ISO PMID:28200172
- Adrb2: IEP PMID:1651697
- Alad (aminolevulinate dehydratase): IEP PMID:17720948
- Alg8: ISO from ClinVar PMID:23806237
- Alms1: ISO from ClinVar PMID:25741868
- Alpl: ISO from ClinVar PMID:10332035
- Alx4: ISO from ClinVar PMID:19692347
- Ankrd11: ISO from ClinVar PMID:21782149
- Anxa1: IEP PMID:9022675
- Anxa2: IEP PMID:9022675
- Anxa5: IEP PMID:9022675
- Apoa5: IEP PMID:15941710
- Apoc3: IDA PMID:8429259
- Apoe: IEP PMID:6816881; ISO from ClinVar PMID:25741868
- App: treatment, IEP PMID:37368180
- Aqp3: IEP PMID:12595491
- Arid1b: ISO from ClinVar PMID:21801163
- Arsa: IDA PMID:7901316
- Atp1a3: ISO from ClinVar PMID:25741868
- Atp2a2: IEP PMID:21217071
- Atp5po: IEP PMID:9733093 | treatment, IEP PMID:19878644
- Atp8a2: ISO from ClinVar PMID:28492532
- Bad: IEP PMID:22513421
- Bdnf: IEP PMID:20600205
- Bicd2: ISO from ClinVar PMID:25741868
- Braf (B-Raf proto-oncogene, serine/threonine kinase): ISO from ClinVar PMID:25741868
- Cacna1a: ISO from ClinVar PMID:11439943
- Cat: treatment, IEP PMID:29896255
- Cav1: IEP PMID:21611807
- Ccdc186: ISO from ClinVar PMID:33259146
- Ccnd2: ISO from ClinVar PMID:25741868
- Cdk5r1: IEP PMID:22987596
- Cdkl2: ISO from ClinVar PMID:25741868
- Chd7: ISO from ClinVar PMID:25741868
- Cnot1: ISO from ClinVar PMID:25741868
- Coasy: ISO from ClinVar PMID:25741868
- Col1a2: IEP PMID:8745212
- Col2a1: treatment, IDA PMID:17310101
- Col4a1: ISO from ClinVar PMID:25741868
- Cpt2: ISO from ClinVar PMID:25741868
- Cs: IDA PMID:15817832; IDA PMID:29748131
- Csnk2a1: ISO from ClinVar PMID:11574463
- Ctns: ISO from ClinVar PMID:12204010
- Cyp19a1 (cytochrome P450, family 19, subfamily a, polypeptide 1): IEP PMID:20149258
- Cyp27a1: ISO from ClinVar PMID:17697869
- Dcx (doublecortin): IEP PMID:22595232
- Ddx3x: ISO from ClinVar PMID:25741868
- Dlg4: ISO from ClinVar PMID:25741868
- Dpysl2: IEP PMID:11694350
- Dysf: ISO from ClinVar PMID:17994539
- Elavl4: IEP PMID:12859688
- Entpd1: IEP PMID:15811553
- Ep300: ISO from ClinVar PMID:25741868
- F7: IEP PMID:989968
- F8: ISO from ClinVar PMID:19473423
- Fat1 (FAT atypical cadherin 1): ISO from ClinVar PMID:25741868
- Fbn1: ISO from ClinVar PMID:17576681
- Foxp3: treatment, IEP PMID:29896255
- Galns: ISO from ClinVar PMID:15235041
- Gip: IEP PMID:9030821
- Gli2: ISO from ClinVar PMID:28492532
- Gnas: ISO from ClinVar PMID:10980525
- Gnb1: ISO from ClinVar PMID:25485910
- Gpx1: treatment, IDA PMID:22733496
- Grin1: ISO from ClinVar PMID:25741868
- Grin2b: ISO from ClinVar PMID:25741868
- Grk3: IEP PMID:19728039
- Gsn: IEP PMID:2848627
- Hsd3b1: IEP PMID:17244746
- Huwe1: ISO from ClinVar PMID:25741868
- Ifng: treatment, IEP PMID:29896255
- Igf1: IEP PMID:1380443
- Igfbp2: IEP PMID:11834454
- Igsf1: ISO from ClinVar PMID:25741868
- Il10: IEP PMID:24534949 | treatment, IEP PMID:29896255
- Il4: treatment, IEP PMID:29896255
- Insr: ISO from ClinVar PMID:25741868
- Iqsec2: ISO from ClinVar PMID:25741868
- Isl1: susceptibility, ISO PMID:26296153
- Kat6a: ISO from ClinVar PMID:25741868
- Kat6b: ISO from ClinVar PMID:22265014
- Kcna1: ISO from ClinVar PMID:28492532
- Kcnh1: ISO from ClinVar PMID:25741868
- Kmt2b: ISO from ClinVar PMID:25741868
- Kmt2d: ISO from ClinVar PMID:18414213
- Kynu: ISO from ClinVar PMID:25741868
- L1cam: IEP PMID:11085884
- Lama2: ISO from ClinVar PMID:28492532
- Larp7: ISO from ClinVar PMID:25741868
- Lig4: ISO from ClinVar PMID:11779494
- Lipc: IDA PMID:12841343; IDA PMID:9106496
- Magel2 (MAGE family member L2): ISO from ClinVar PMID:25473036
- Map1a (microtubule-associated protein 1A): IEP PMID:3252178
- Map1b: IEP PMID:3252178
- Mapt: treatment, IEP PMID:37368180
- Mast3 (microtubule associated serine/threonine kinase 3): ISO from ClinVar PMID:25741868
- Mb (myoglobin): IEP PMID:25098716
- Mbp: IEP PMID:11592121
- Mecp2: ISO from ClinVar PMID:25741868
- Mks1: ISO from ClinVar PMID:16415886
- Mobp (myelin-associated oligodendrocyte basic protein): IEP PMID:11592121
- Mpdu1: ISO from ClinVar PMID:28940310
- Msh6: ISO from ClinVar PMID:15483016
- Mstn: IEP PMID:18997488
- mt-Nd3: IEP PMID:7763274
- Mt3 (metallothionein 3): IEP PMID:10407136
- Mthfr: IEP PMID:7990714
- Mtm1: ISO from ClinVar PMID:10063835
- Mvk: ISO from ClinVar PMID:25741868
- Mycbp2: ISO from ClinVar PMID:25741868
- Myh6: IEP PMID:1703406
- Myh7: IEP PMID:1703406; IEP PMID:2950137; ISO from ClinVar PMID:27532257
- Myo7a: ISO from ClinVar PMID:15121790
- Ncam1: IEP PMID:20412599
- Ncoa1: IEP PMID:11850121
- Ncor1: IEP PMID:11850121
- Nefh: treatment, IEP PMID:10439464
- Nefl: treatment, IEP PMID:10439464
- Nefm: treatment, IEP PMID:10439464
- Ngf: IEP PMID:19233274
- Nos2: IEP PMID:21196918
- Nos3: IEP PMID:29214681
- Npy: IEP PMID:26538454
- Nr1d1: IEP PMID:1315530
- Nrgn: IEP PMID:20041985 | treatment, IEP PMID:16004982
- Otof: IEP PMID:17376979
- Palb2: ISO from ClinVar PMID:25085752
- Pam: IEP PMID:8940376
- Pclo: ISO from ClinVar PMID:25741868
- Pcna: IEP PMID:21273639
- Pcsk1: IEP PMID:15291740; IEP PMID:16926379
- Pdha1: ISO from ClinVar PMID:25741868
- Phka1: IDA PMID:2774570
- Pitx2: IEP PMID:17982271
- Pjvk: ISO from ClinVar PMID:16804542
- Plod1 (procollagen-lysine, 2-oxoglutarate 5-dioxygenase 1): IEP PMID:15817667
- Plod2: IEP PMID:15817667
- Plod3 (procollagen-lysine, 2-oxoglutarate 5-dioxygenase 3): IEP PMID:15817667
- Plvap: ISO from ClinVar PMID:25741868
- Pnpla3 (patatin like domain 3, 1-acylglycerol-3-phosphate O-acyltransferase): treatment, IEP PMID:19619606
- Pogz: ISO from ClinVar PMID:25741868
- Pomc: IEP PMID:26538454
- Psmb9: ISO PMID:19924240
- Pten: ISO from ClinVar PMID:16199547
- Ptpn11: ISO from ClinVar PMID:11992261
- Ptpn22: ISO PMID:22493691
- Pura: ISO from ClinVar PMID:25741868
- Reln: IEP PMID:10436054
- Rnu6atac: ISO from ClinVar PMID:25741868
- RT1-Bb: susceptibility, ISO PMID:17588142
- RT1-Db1: ISO PMID:17588142
- Ryr1: ISO from ClinVar PMID:25741868
- Scn9a: ISO from ClinVar PMID:19763161
- Sdha (succinate dehydrogenase complex flavoprotein subunit A): ISO from ClinVar PMID:10976639
- Serpina7: IEP PMID:2106883
- Sgpl1: ISO from ClinVar PMID:25741868
- Shh: IEP PMID:18827446
- Slc16a2: ISO from CTD PMID:31121238
- Slc26a4 (solute carrier family 26 member 4): ISO from ClinVar PMID:25741868
- Slc26a5: IEP PMID:17520268; ISO PMID:19176829
- Slc2a1: IEP PMID:16581179
- Slc30a10: ISO from CTD PMID:28860195
- Slc34a1: IEP PMID:17409279
- Slc35c1: ISO from ClinVar PMID:25741868
- Slc9a1: IEP PMID:12039959
- Sod1: IEP PMID:21607622 | treatment, IDA PMID:22076484
- Sod2: treatment, IEP PMID:29896255
- Srd5a1: IEP PMID:20303481
- Star: IEP PMID:17244746
- Stxbp1: ISO from ClinVar PMID:25741868
- Syt1: ISO from ClinVar PMID:15456828
- Tango2: ISO from ClinVar PMID:25741868
- Tbck: ISO from ClinVar PMID:16199547
- Tbx19: ISO from ClinVar PMID:25741868
- Tcf4: ISO from ClinVar PMID:24126932
- Tg (thyroglobulin): IAGP PMID:11089535; ISO from ClinVar PMID:10403171 | treatment, IAGP PMID:16365524
- Tg<rdw>: IAGP PMID:11089535 | treatment, IAGP PMID:16365524
- Thbd: ISO PMID:22985614
- Thra: ISO from ClinVar PMID:25670821
- Tomm70: IEP PMID:10582581
- Tpo: ISO from ClinVar PMID:25741868
- Trh: IEP PMID:16926379
- Trhr (thyrotropin releasing hormone receptor): ISO from CTD PMID:9141550
- Trio: ISO from ClinVar PMID:25741868
- Trpv4: ISO from ClinVar PMID:25741868
- Tshb: ISO from CTD PMID:18031379; ISO PMID:1971148
- Ubr5: ISO from ClinVar PMID:23029623
- Ucp2: IEP PMID:21190599
- Ucp3: IEP PMID:17012607
- Wdr36: ISO from ClinVar PMID:25741868
- Wnt3a: IEP PMID:19233274

Genes annotated directly: ISO from ClinVar (12):
Adnp, Hmgb1, Lama5, Macf1, Med13l, Pcnt, Pkd2, Prkar1a, Rps6ka3, Shank3, Spast, Tbce

Further genes annotated to more specific terms (54):
Arpc5, Atp5pd, Bche, Bglap, Cldn9, Ddx11, Diaph1, Duox2, Duoxa2, Dync1h1, Egr1, Ezh2, Fancb, Fos, Foxe1, Foxi1, G6pd, Gh1, Ghr, Glis3, Hbb-b1, Inhbb, Irs4, Iyd, Kcnj10,
Lhx3, Ngfr, Nkx2-1, Nkx2-5, Nsd1, Otx2, Pax8, Ppargc1a, Prps1, Ptger2, Rab5b, Runx2, Sall1, Samd9, Sbds, Slc26a7, Slc5a5, Smarca2, Syn1, Tbl1x, Thrb, Tshr, Tshr<em1Mlit>, Ttf1, Tubb1,
Ube3b, Ubr1, Ubr7, Wdr44

Disease: hypothyroidism
A thyroid gland disease which involves an underproduction of thyroid hormone.
Identifier: DOID:1459
Synonyms: hypothyroidisms; thyroid deficiency; thyroid insufficiency; Thyroid-Stimulating Hormone Deficiencies; Thyroid Stimulating Hormone Deficiency; TSH Deficiencies
Parent terms: is a syndrome; is a thyroid gland disease
Child terms with annotated genes: congenital hypothyroidism (65); Bamforth-Lazarus syndrome (2); IGSF1 deficiency syndrome (2); thyroid hormone resistance syndrome (5); Johanson-Blizzard syndrome (1); Li-Campeau Syndrome (1); Thyrotropin-Releasing Hormone Deficiency (2); BRANCHIAL ARCH ABNORMALITIES, CHOANAL ATRESIA, ATHELIA, HEARING LOSS, AND HYPOTHYROIDISM SYNDROME (1)
